Organism: Homo sapiens
Source: GenCC gene-disease validity submissions

Genes (1):
- TRPC4AP (transient receptor potential cation channel subfamily C member 4 associated protein): limited (autosomal dominant, Ambry Genetics)

Disease: hypothyroidism
Identifier: MONDO:0005420
